5'-3' exonuclease activity
Candida parapsilosis CDC317, Gene Ontology annotations

Catalysis of the hydrolysis of ester linkages within nucleic acids by removing nucleotide residues from the 5' end.

Identifier: GO:0008409
Parent terms: is a exonuclease activity
Child terms with annotated genes: 5'-3' DNA exonuclease activity (2)
Aspect: molecular function
Evidence codes: IEA electronic annotation

Genes annotated directly (1):
- KEM1 (chromatin-binding exonuclease): enables, IEA

Further genes annotated to more specific terms (2):
- EXO1 (Rad2 family nuclease)
- CPAR2_204230 (multifunctional nuclease)
